# mitochondrial calcium ion homeostasis

Organism: Xenopus laevis
Source: Gene Ontology annotations
Aspect: biological process
Evidence codes: IEA electronic annotation; ISS sequence or structural similarity

Any process involved in the maintenance of an internal steady state of calcium ions within the cytoplasm of a cell or between mitochondria and their surroundings.

Genes annotated directly (1):
- smdt1.S (single-pass membrane protein with aspartate-rich tail 1 S homeolog): acts upstream of or within, IEA; ISS

Genes annotated directly: acts upstream of or within, IEA (8):
letm1.L, letm1.S, mcu.L, mcu.S, mcub.L, mcub.S, pdzd8.S, smdt1.L

Identifier: GO:0051560
Synonyms: calcium ion homeostasis in mitochondria; calcium ion homeostasis in mitochondrion; mitochondrial calcium ion concentration regulation; regulation of calcium ion concentration in mitochondria; regulation of calcium ion concentration in mitochondrion; regulation of mitochondrial calcium ion concentration
Parent terms: is a intracellular calcium ion homeostasis
